mutation frequency: decreased (antimycin A)
Saccharomyces cerevisiae S288C, Saccharomyces Genome Database phenotype annotations

Parent terms: is a mutation frequency: decreased

Genes whose perturbation gives this phenotype (1):
- NUC1 (ribonuclease): null, classical genetics PMID:23276591
